Organism: Dictyostelium discoideum
Source: Gene Ontology annotations
Aspect: molecular function
Evidence codes: IBA biological aspect of ancestor

Genes annotated directly (1):
- DDB_G0289557 (hypothetical protein): enables, IBA

GO term: SUMO-specific endopeptidase activity
Catalysis of the hydrolysis of peptide bonds between an alpha-carboxyl group and an alpha-amino group within the small conjugating protein SUMO.
Identifier: GO:0070139
Parent terms: is a ubiquitin-like protein-specific endopeptidase activity
